Organism: Gallus gallus
Source: Gene Ontology annotations
Aspect: molecular function
Evidence codes: IEA electronic annotation

Genes annotated directly (1):
- TMEM120A (transmembrane protein 120A): enables, IEA

GO term: coenzyme A binding
Binding to coenzyme A, 3'-phosphoadenosine-(5')diphospho(4')pantatheine, an acyl carrier in many acylation and acyl-transfer reactions in which the intermediate is a thiol ester.
Identifier: GO:0120225
Synonyms: CoA binding
Parent terms: is a anion binding; is a nucleoside phosphate binding; is a heterocyclic compound binding; is a sulfur compound binding
